# AVER(WBbt:0003863)

Organism: Caenorhabditis elegans
Source: WormEnrichr library Anatomic Associations WormBase 2018
Set type: genes associated with an anatomical structure

Genes (29):
acc-1 ace-2 add-1 ast-1 cam-1 cho-1 fax-1 flp-1 frpr-4 glr-1 glr-2 grk-2 grld-1 kel-8 lin-11 magi-1 msi-1 ncam-1 ncs-1 nmr-1 rig-1 rig-6 ser-1 tax-6 tor-2
unc-17 unc-3 unc-42 wrk-1
